PMC3011942__F1
Homo sapiens, Harmonizome dataset PFOCR Pathway Figure Associations 2024

Phosphatidylinositol 3-kinase-Akt (PI3K-Akt) pathway becomes activated via stimulation of receptor tyrosine kinases (RTKs) and the assembly of receptor-PI3K complexes (Pathway Figure Optical Character Recognition, )

Study: PMC3011942
Link: https://pfocr.wikipathways.org/figures/PMC3011942__F1.html
Set type: pathway
Association: protein-pathway associations extracted from figures in published literature
Measurement: association by literature curation

Genes (9):
MTOR GSK3B RAC1 BAD MDM2 PTEN PDK1 PDK2 CDC42
